microRNA set: AGO2
Species: Homo sapiens
Database: miEAA, miRTarBase mature

microRNAs (298):
hsa-miR-548h-5p, hsa-miR-3660, hsa-miR-148b-3p, hsa-miR-4756-5p, hsa-miR-5692a, hsa-miR-510-3p, hsa-miR-31-3p, hsa-miR-548j-5p, hsa-miR-1911-5p, hsa-miR-6878-5p, hsa-miR-4699-3p, hsa-miR-542-5p, hsa-miR-8064, hsa-let-7b-5p, hsa-miR-4509, hsa-miR-4728-5p, hsa-miR-548az-5p, hsa-miR-6165, hsa-miR-376a-3p, hsa-miR-6074, hsa-miR-8485, hsa-miR-619-5p, hsa-miR-4666a-5p, hsa-miR-34c-3p, hsa-miR-944,
hsa-miR-4653-5p, hsa-miR-3619-5p, hsa-miR-2115-5p, hsa-miR-4668-3p, hsa-miR-764, hsa-miR-148a-3p, hsa-miR-516a-3p, hsa-miR-4667-5p, hsa-miR-6751-5p, hsa-miR-6765-5p, hsa-miR-215-5p, hsa-miR-185-5p, hsa-miR-8089, hsa-miR-4643, hsa-miR-3934-5p, hsa-miR-6832-3p, hsa-miR-548e-5p, hsa-miR-671-5p, hsa-miR-548l, hsa-miR-6758-5p, hsa-miR-16-2-3p, hsa-miR-873-5p, hsa-miR-6856-5p, hsa-miR-497-5p, hsa-miR-4510,
hsa-miR-5582-5p, hsa-miR-3649, hsa-miR-6803-5p, hsa-miR-211-5p, hsa-miR-646, hsa-miR-548aq-5p, hsa-miR-4799-5p, hsa-miR-6870-5p, hsa-miR-15b-5p, hsa-miR-6837-3p, hsa-miR-516b-3p, hsa-miR-204-5p, hsa-miR-559, hsa-miR-548a-5p, hsa-miR-4739, hsa-miR-6785-5p, hsa-miR-937-5p, hsa-miR-892c-5p, hsa-miR-3921, hsa-miR-548i, hsa-miR-3620-3p, hsa-miR-4646-5p, hsa-miR-6125, hsa-miR-192-5p, hsa-miR-4441,
hsa-miR-124-3p, hsa-miR-132-3p, hsa-miR-1275, hsa-miR-195-5p, hsa-miR-654-5p, hsa-miR-214-3p, hsa-miR-6804-5p, hsa-miR-6797-5p, hsa-miR-4644, hsa-miR-6841-3p, hsa-miR-187-5p, hsa-miR-3133, hsa-miR-5685, hsa-miR-548ay-5p, hsa-miR-6895-5p, hsa-miR-6127, hsa-miR-7111-5p, hsa-miR-548bb-5p, hsa-miR-4507, hsa-miR-505-5p, hsa-miR-4270, hsa-let-7e-5p, hsa-miR-382-3p, hsa-miR-3691-3p, hsa-miR-548as-5p,
hsa-miR-6077, hsa-miR-6769b-5p, hsa-miR-6129, hsa-miR-4722-5p, hsa-miR-524-5p, hsa-miR-6133, hsa-miR-590-5p, hsa-miR-548ad-5p, hsa-miR-3680-3p, hsa-miR-30a-5p, hsa-miR-1193, hsa-miR-602, hsa-miR-548ar-5p, hsa-miR-8054, hsa-miR-181b-3p, hsa-miR-1343-3p, hsa-miR-3664-5p, hsa-miR-4785, hsa-miR-126-5p, hsa-miR-33a-5p, hsa-miR-181b-2-3p, hsa-miR-548o-5p, hsa-miR-6795-5p, hsa-miR-107, hsa-miR-548an,
hsa-miR-4766-3p, hsa-miR-652-3p, hsa-miR-6730-3p, hsa-miR-6763-5p, hsa-miR-3908, hsa-miR-3690, hsa-miR-605-3p, hsa-miR-761, hsa-miR-548k, hsa-miR-92a-1-5p, hsa-miR-222-3p, hsa-miR-3940-5p, hsa-miR-6811-5p, hsa-miR-4420, hsa-let-7a-5p, hsa-miR-3150a-3p, hsa-miR-302c-5p, hsa-miR-6852-5p, hsa-miR-6827-5p, hsa-miR-548w, hsa-miR-1255b-5p, hsa-miR-548t-5p, hsa-miR-6838-5p, hsa-miR-548d-5p, hsa-miR-8085,
hsa-miR-5193, hsa-miR-939-3p, hsa-miR-4803, hsa-miR-939-5p, hsa-miR-8063, hsa-miR-5010-5p, hsa-miR-3144-5p, hsa-miR-548c-3p, hsa-miR-548p, hsa-miR-21-5p, hsa-miR-7-1-3p, hsa-miR-4700-5p, hsa-miR-8055, hsa-miR-6820-5p, hsa-miR-625-5p, hsa-miR-7109-5p, hsa-miR-4526, hsa-miR-6132, hsa-miR-548b-5p, hsa-miR-3121-3p, hsa-miR-548ab, hsa-miR-362-3p, hsa-miR-223-5p, hsa-miR-3120-3p, hsa-miR-3910,
hsa-miR-4703-5p, hsa-miR-548y, hsa-miR-92a-2-5p, hsa-miR-4665-5p, hsa-miR-4690-3p, hsa-miR-6754-3p, hsa-miR-221-3p, hsa-miR-1321, hsa-miR-1343-5p, hsa-miR-10b-3p, hsa-miR-1298-3p, hsa-miR-5187-5p, hsa-miR-466, hsa-miR-6794-5p, hsa-miR-4263, hsa-miR-1207-5p, hsa-miR-548am-5p, hsa-miR-4744, hsa-miR-520d-5p, hsa-miR-6511b-5p, hsa-miR-7-2-3p, hsa-miR-6506-5p, hsa-miR-103a-3p, hsa-miR-2277-3p, hsa-miR-95-5p,
hsa-miR-548c-5p, hsa-miR-145-3p, hsa-miR-4522, hsa-miR-802, hsa-miR-6781-5p, hsa-miR-3942-5p, hsa-miR-92b-5p, hsa-miR-6777-3p, hsa-miR-548au-5p, hsa-miR-6887-5p, hsa-miR-491-3p, hsa-miR-4495, hsa-miR-152-3p, hsa-miR-424-5p, hsa-miR-30d-5p, hsa-miR-1286, hsa-miR-5006-3p, hsa-miR-4682, hsa-miR-541-3p, hsa-miR-4524a-3p, hsa-miR-6754-5p, hsa-miR-548av-5p, hsa-miR-125a-3p, hsa-miR-4328, hsa-miR-6755-3p,
hsa-miR-6731-5p, hsa-miR-329-3p, hsa-miR-3616-3p, hsa-miR-548ap-5p, hsa-miR-99a-5p, hsa-miR-4723-5p, hsa-miR-6130, hsa-miR-3918, hsa-miR-6836-5p, hsa-miR-3175, hsa-miR-15a-5p, hsa-miR-658, hsa-miR-5094, hsa-miR-506-5p, hsa-miR-1255a, hsa-miR-4755-5p, hsa-miR-4763-3p, hsa-miR-33b-5p, hsa-miR-374b-3p, hsa-miR-5688, hsa-miR-6719-3p, hsa-miR-3613-3p, hsa-miR-576-5p, hsa-miR-6742-3p, hsa-miR-6750-5p,
hsa-miR-6792-5p, hsa-miR-4795-3p, hsa-miR-623, hsa-miR-204-3p, hsa-miR-6793-5p, hsa-miR-504-5p, hsa-miR-548ae-5p, hsa-miR-6889-5p, hsa-miR-6769a-5p, hsa-miR-4716-3p, hsa-miR-513b-5p, hsa-miR-4306, hsa-miR-4314, hsa-miR-548n, hsa-miR-548ak, hsa-miR-495-3p, hsa-miR-3197, hsa-miR-3192-5p, hsa-miR-6873-5p, hsa-miR-4719, hsa-miR-7162-5p, hsa-miR-4714-5p, hsa-miR-6783-3p, hsa-miR-5002-5p, hsa-miR-4256,
hsa-miR-6825-5p, hsa-miR-8081, hsa-miR-627-5p, hsa-miR-184, hsa-miR-6777-5p, hsa-miR-16-5p, hsa-miR-520a-3p, hsa-miR-6822-5p, hsa-miR-5698, hsa-miR-186-5p, hsa-miR-3619-3p, hsa-miR-583, hsa-miR-4776-5p, hsa-miR-4308, hsa-miR-4525, hsa-miR-195-3p, hsa-miR-412-3p, hsa-miR-1249-5p, hsa-miR-149-3p, hsa-miR-548v, hsa-miR-6883-5p, hsa-miR-6856-3p, hsa-miR-578
